GO term: vesicle transport along microtubule
Species: Mus musculus
Database: Gene Ontology annotations
Description: The directed movement of a vesicle along a microtubule, mediated by motor proteins. This process begins with the attachment of a vesicle to a microtubule, and ends when the vesicle reaches its final destination.
Identifier: GO:0047496
Synonyms: microtubule-based vesicle localization
Parent terms: is a organelle transport along microtubule; is a vesicle cytoskeletal trafficking
Child terms with annotated genes: minus-end-directed vesicle transport along microtubule (1); plus-end-directed vesicle transport along microtubule (3); synaptic vesicle transport along microtubule (19); anterograde neuronal dense core vesicle transport (4); retrograde neuronal dense core vesicle transport (5)
Aspect: biological process
Evidence codes: IBA biological aspect of ancestor; IDA direct assay; IEA electronic annotation; IGI genetic interaction; IMP mutant phenotype; ISO sequence orthology; ISS sequence or structural similarity

Genes annotated directly (14):
- Cln3 (CLN3 lysosomal/endosomal transmembrane protein, battenin): involved in, ISS; IBA; IEA; ISO
- Dync1i1 (dynein cytoplasmic 1 intermediate chain 1): involved in, ISS; ISO; IEA
- Hap1 (huntingtin-associated protein 1): acts upstream of or within, IMP PMID:15242649 | involved in, IBA
- Htt (huntingtin): acts upstream of or within, IDA PMID:15242649 | involved in, IBA; ISO; IEA
- Kif5b (kinesin family member 5B): acts upstream of or within, IGI with Kifc1 (occurs in liver) PMID:17360972 | involved in, ISS; IBA; ISO; IEA
- Kifc1 (kinesin family member C1): acts upstream of or within, IGI with Kif5b (occurs in liver) PMID:17360972
- Map2k1 (mitogen-activated protein kinase kinase 1): involved in, ISO; IEA
- Nde1 (nudE neurodevelopment protein 1): acts upstream of or within, IGI with Pafah1b1 (occurs in fibroblast) PMID:16107726; IGI with Ndel1 (occurs in fibroblast) PMID:16107726 | involved in, IBA
- Ndel1 (nudE neurodevelopment protein 1 like 1): acts upstream of or within, IGI with Pafah1b1 (occurs in fibroblast) PMID:16107726; IGI with Nde1 (occurs in fibroblast) PMID:16107726 | involved in, IBA
- Pafah1b1 (platelet-activating factor acetylhydrolase, isoform 1b, subunit 1): acts upstream of or within, IGI with Nde1 (occurs in fibroblast) PMID:16107726; IGI with Ndel1 (occurs in fibroblast) PMID:16107726
- Prkcz (protein kinase C, zeta): involved in, ISO
- Rab1a (RAB1A, member RAS oncogene family): involved in, ISS; ISO; IEA
- Rasgrp1 (RAS guanyl releasing protein 1): acts upstream of or within, IMP (occurs in mast cell) PMID:17190838
- Vamp7 (vesicle-associated membrane protein 7): involved in, IBA; ISO

Genes annotated directly: involved in, IBA (8):
Bicdl1, Bicdl2, Kif16b, Kif28, Kif5a, Kif5c, Kifc2, Trak1

Genes annotated directly: involved in, IEA (4):
Ap3m2, Kif13a, Ap3m1, Kif13b

Further genes annotated to more specific terms (20):
- Bloc1s5 (biogenesis of lysosomal organelles complex-1, subunit 5, muted)
- Bloc1s3 (biogenesis of lysosomal organelles complex-1, subunit 3)
- Bloc1s2 (biogenesis of lysosomal organelles complex-1, subunit 2)
- Ap3s2 (adaptor-related protein complex 3, sigma 2 subunit)
- Ap3b1 (adaptor-related protein complex 3, beta 1 subunit)
- Kif1c (kinesin family member 1C)
- Sybu (syntabulin (syntaxin-interacting))
- Fyco1 (FYVE and coiled-coil domain containing 1)
- Kif1b (kinesin family member 1B)
- Bloc1s1 (biogenesis of lysosomal organelles complex-1, subunit 1)
- Ap3b2 (adaptor-related protein complex 3, beta 2 subunit)
- Bloc1s4 (biogenesis of lysosomal organelles complex-1, subunit 4, cappuccino)
- Kif1a (kinesin family member 1A)
- Snapin (SNAP-associated protein)
- Trim46 (tripartite motif-containing 46)
- Ap3s1 (adaptor-related protein complex 3, sigma 1 subunit)
- Dtnbp1 (dystrobrevin binding protein 1)
- Ap3d1 (adaptor-related protein complex 3, delta 1 subunit)
- Madd (MAP-kinase activating death domain)
- Bloc1s6 (biogenesis of lysosomal organelles complex-1, subunit 6, pallidin)
